# H4K20me1_K562_hg19_1 (part 2 of 2)

Organism: Homo sapiens
Source: Harmonizome dataset ENCODE Histone Modification Site Profiles
Set type: histone modification site profile
Association: gene-histone modification site profile associations by modification of histone near gene in cell line
Measurement: histone DNA-binding by ChIP-seq

Genes, continued:
MIR4783, MIR4787, MIR4792, MIR4793, MIR492, MIR503, MIR548AD, MIR549A, MIR570, MIR577, MIR583, MIR589, MIR600HG, MIR614, MIR622, MIR624, MIR636, MIR639, MIR646HG, MIR647, MIR648, MIR663A, MIR7-1, MIR7-3HG, MIR766,
MIR769, MIR99B, MIRLET7A1, MIRLET7E, MIRLET7F1, MIRLET7I, MKI67, MLEC, MLF2, MLLT10P1, MLXIPL, MLYCD, MMD2, MMP17, MMP24, MMP28, MMUT, MNAT1, MOB3A, MOCS3, MOGAT2, MOGAT3, MOGS, MON2, MORC2,
MORN5, MOS, MOV10, MPC2, MPHOSPH8, MPL, MPLKIP, MPP2, MPP3, MPRIP, MPV17L2, MPZL2, MRC2, MRE11, MRGPRD, MRGPRX1, MRI1, MRPL10, MRPL12, MRPL17, MRPL27, MRPL28, MRPL39, MRPL42, MRPL43,
MRPL46, MRPL49, MRPL50, MRPL51, MRPL53, MRPL57, MRPL58, MRPS11, MRPS12, MRPS18C, MRPS22, MRPS25, MRPS27, MRPS28, MRPS34, MRPS35, MRPS7, MRS2, MRTFA, MRTO4, MSH2, MSL1, MSLNL, MSRB1, MSS51,
MT1F, MT3, MTA1, MTCP1, MTERF3, MTF2, MTFR1, MTFR2, MTHFD1L, MTHFD2, MTHFD2L, MTIF3, MTMR1, MTMR12, MTMR14, MTRF1L, MTX2, MUC4, MUCL1, MUM1, MUS81, MVP, MXD1, MXRA7, MYADM,
MYG1, MYL12B, MYL4, MYNN, MYO10, MYO15A, MYO7A, MYO9B, MYOM3, MYORG, MYOZ1, MYPOP, MYSM1, MZF1, MZT2A, MZT2B, NAA30, NAB2, NAE1, NAGLU, NANOS1, NAPA, NAPG, NARF, NAV2-AS4,
NBN, NBPF10, NBPF15, NBR1, NCAN, NCAPD2, NCAPG, NCBP3, NCCRP1, NCDN, NCLN, NCOA3, NCOA6, NCOR1, NCR2, NDC1, NDC80, NDP, NDUFA11, NDUFA2, NDUFA5, NDUFA8, NDUFAB1, NDUFAF2, NDUFAF3,
NDUFAF6, NDUFAF7, NDUFB11, NDUFB3, NDUFB6, NDUFB9, NDUFC2, NDUFC2-KCTD14, NDUFS3, NDUFS5, NDUFV1, NEBL, NECAB1, NECAP2, NEFH, NEK3, NELFCD, NEMP1, NENF, NET1, NEU1, NEUROD2, NEUROG2, NEUROG3, NFAT5,
NFATC2, NFE2L3, NFIL3, NFKBIB, NGDN, NGRN, NHERF2, NHLH1, NHS, NHSL1-AS1, NHSL3, NID1, NIN, NINJ1, NIPA2, NIPAL1, NISCH, NKAIN1, NKAIN4, NKAP, NKAPD1, NKRF, NKTR, NKX3-1, NLRC5,
NME2, NMT1, NMU, NOA1, NOAZFP, NOCT, NOL11, NOL9, NOP16, NOSIP, NOVA2, NOXO1, NPB, NPC2, NPFFR2, NPHS2, NPL, NPLOC4, NPM3, NPPA, NPPA-AS1, NPR3, NPRL2, NPTX1, NQO2,
NR2C2, NR2C2AP, NR2E3, NR4A1, NR4A3, NRGN, NRN1L, NRSN2, NRTN, NSA2, NSD3, NSG1, NSL1, NSMCE3, NSMCE4A, NSRP1, NSUN2, NSUN4, NSUN6, NT5C, NT5C2, NTAQ1, NTN4, NTSR1, NTSR2,
NUDC, NUDCD2, NUDT14, NUDT22, NUF2, NUMBL, NUP107, NUP133, NUP155, NUP205, NUP43, NUP54, NUP85, NUSAP1, NUTF2, NXF1, NXF4, NXNL2, NXPH4, NXT1, OAS1, OAS3, OASL, OC90, OCA2,
OCSTAMP, ODAD3, OFD1, OGFOD3, OGFR, OGG1, OGN, OGT, OIP5, OLFM2, OLFM4, OLFML2B, OMD, OPRL1, OR1I1, OR2B11, OR2D2, OR2T1, OR51B4, OR51B6, OR51M1, OR52B6, OR6A2, OR6C2, OR9K2,
ORAI3, ORC2, ORC5, ORC6, ORM1, ORM2, ORMDL2, ORMDL3, OSBPL3, OSBPL6, OSBPL7, OSBPL9, OSMR, OST4, OSTC, OTUD4, OXA1L, OXNAD1, OXR1, OXSM, P2RY1, P2RY11, P2RY12, P4HA3, P4HB,
PA2G4, PAAF1, PABIR1, PABIR2, PABPN1, PABPN1L, PACC1, PACS2, PACSIN2, PAFAH1B1, PAFAH1B2, PAG1, PAICS, PAIP2, PAK2, PALM2AKAP2, PAMR1, PAN3, PAN3-AS1, PANK3, PANK4, PAPLN, PAPOLG, PAQR3, PAQR4,
PAQR5, PARD6A, PARP4, PASK, PATL1, PAX6, PAX6-AS1, PBK, PBXIP1, PC, PCBP1, PCBP1-AS1, PCCA, PCCB, PCDHGC5, PCGF1, PCGF2, PCK2, PCLAF, PCMT1, PCNA-AS1, PCNT, PCOTH, PCYT1A, PCYT1B,
PCYT2, PDCD10, PDCD7, PDCL, PDE12, PDE4A, PDE5A, PDHA1, PDIA3, PDK3, PDLIM1, PDLIM2, PDLIM7, PDPN, PDS5A, PDXDC1, PDYN, PER1, PET100, PEX1, PEX11B, PEX13, PEX6, PFDN4, PFDN5,
PFN2, PGAM2, PGCKA1, PGLS, PGLYRP2, PGM2, PGP, PGRMC1, PHACTR3, PHAX, PHB2, PHC3, PHETA1, PHF10, PHF20L1, PHF6, PHF7, PHKA2, PHLDA2, PHOX2B, PI16, PI4K2B, PI4KB, PIGA, PIGF,
PIGH, PIGL, PIGM, PIGN, PIGY, PIH1D2, PIK3CB, PIK3R2, PIM3, PIN1, PIP4K2A, PIP4K2C, PITPNA, PITPNB, PITPNC1, PITPNM1, PITX3, PKD1L2, PKD2, PKIB, PKN1, PLA2G12A, PLA2G12B, PLA2G1B, PLA2G4B,
PLA2G7, PLAT, PLAU, PLBD2, PLCD3, PLEKHA8, PLEKHB2, PLEKHG2, PLEKHH3, PLEKHJ1, PLEKHM2, PLIN3, PLIN4, PLK1, PLK5, PLOD3, PLPBP, PLPP2, PLPP6, PLXDC1, PMPCB, PMS2P3, PMVK, PNKD, PNMA1,
PNMA2, PNMA8B, PNP, PNRC2, PODNL1, PODXL2, POFUT3, POGK, POGZ, POLA1, POLA2, POLB, POLD1, POLDIP3, POLE, POLK, POLM, POLR1A, POLR1F, POLR1H, POLR2B, POLR2D, POLR2E, POLR2G, POLR2K,
POLR2L, POLR3A, POLR3B, POLR3G, POLR3H, POLR3K, POM121, POMT2, POP1, POP4, POP5, POP7, POU2F1, POU4F3, PPA2, PPAT, PPFIA3, PPIB, PPID, PPIEL, PPIG, PPIH, PPIL4, PPL, PPM1D,
PPM1J, PPM1L, PPOX, PPP1CA, PPP1R12C, PPP1R13B, PPP1R15A, PPP1R16B, PPP1R35, PPP1R7, PPP1R8, PPP2R5A, PPP2R5D, PPP2R5E, PPP3CB, PPP3R2, PPP4C, PPP4R2, PPP4R3A, PPP6C, PPRC1, PPTC7, PPWD1, PQBP1, PRAF2,
PRAMEF12, PRC1, PRDM11, PRDX1, PRDX2, PRDX5, PRICKLE1, PRIMA1, PRIMPOL, PRKACA, PRKAR1A, PRKCG, PRKCI, PRKCSH, PRKD1, PRKD3, PRKDC, PRM3, PRMT2, PRMT6, PRMT8, PRNP, PROM1, PROP1, PRPF3,
PRPF31, PRPF39, PRPF4, PRPF40A, PRPF8, PRPH, PRPS1, PRR12, PRR13, PRR35, PRR5-ARHGAP8, PRRG2, PRSS23, PRSS48, PRTG, PSAT1, PSEN1, PSIP1, PSMA3, PSMA5, PSMA7, PSMB1, PSMB4, PSMB5, PSMB7,
PSMC3IP, PSMC6, PSMD12, PSMD13, PSMD3, PSMD7, PSMD9, PSME2, PTCD1, PTCD2, PTCD3, PTCH2, PTDSS1, PTEN, PTGER2, PTGER4, PTGES2, PTGES3, PTGIS, PTGR3, PTK7, PTMA, PTPDC1, PTPN2, PTPN9,
PTPRCAP, PTPRT, PTPRU, PTRH1, PURA, PURG, PUS10, PUS7L, PVALEF, PWP1, PXMP2, PXMP4, PYCARD, PYCR2, PYM1, PYY2, QPCTL, QRICH1, RAB11B, RAB11FIP1, RAB15, RAB20, RAB21, RAB26, RAB2B,
RAB30, RAB33B, RAB35, RAB39A, RAB3A, RAB3B, RAB3GAP1, RAB3GAP2, RAB40B, RAB40C, RAB42, RAB4B, RAB4B-EGLN2, RAB5B, RAB5C, RAB5IF, RAB8A, RABAC1, RABEP1, RABEP2, RABGAP1L, RAD23A, RAD51, RAD51AP1, RAD51C,
RAD54L2, RAD9B, RAET1E, RAG1, RAI14, RALA, RALB, RALBP1, RALGPS1, RAN, RANBP10, RAP1B, RAP2B, RAPGEFL1, RASGEF1C, RASIP1, RAVER1, RBBP6, RBBP8, RBFA, RBIS, RBL1, RBL2, RBM10, RBM22,
RBM23, RBM25, RBM3, RBM48, RBM5, RBM6, RBM8A, RBMXL1, RBP2, RBPJL, RBPMS2, RBSN, RCAN2, RCAN3, RCAN3AS, RCBTB1, RCC1, RCE1, RCHY1, RCOR1, RD3, RDH10, RDH14, RDH5, RECK,
RECQL, REEP2, REEP4, RELCH, RELN, RELT, REM1, REP15, REPS2, RESP18, REXO1, REXO2, RFC1, RFNG, RFX7, RFX8, RFXANK, RGCC, RGL2, RGS10, RGS19, RGS2, RGS5, RGS9, RHBDD2,
RHOBTB1, RHOBTB2, RHOF, RIBC1, RIC1, RIC8B, RICTOR, RIDA, RILP, RILPL1, RIN1, RIOK1, RIOX1, RIPK1, RLF, RLIG1, RMND5B, RMRP, RNASE10, RNASE4, RNASEH2C, RNF103, RNF111, RNF112, RNF114,
RNF138, RNF141, RNF144B, RNF146, RNF168, RNF169, RNF183, RNF187, RNF217, RNF31, RNF38, RNF5P1, RNF8, RNU11, ROBO3, ROCK1P1, ROCK2, RP1L1, RP2, RP9, RPAP3, RPF1, RPGR, RPL10, RPL13A,
RPL13AP5, RPL17, RPL17-C18orf32, RPL19, RPL19P12, RPL21P44, RPL22L1, RPL23A, RPL27, RPL27A, RPL29, RPL30, RPL35A, RPL36AL, RPL38, RPL39, RPL4, RPL41, RPL5, RPL6, RPL7, RPL8, RPLP0, RPN1, RPP14,
RPP25, RPP38, RPP38-DT, RPRML, RPS10, RPS10-NUDT3, RPS13, RPS15, RPS16, RPS20, RPS27, RPS27L, RPS28, RPS29, RPS5, RPS6, RPS6KB2, RPSAP52, RPUSD1, RPUSD3, RPUSD4, RRAD, RRAGA, RRAGD, RRM1,
RRM2B, RRP8, RSPO1, RSRC1, RSRC2, RTBDN, RTEL1, RTEL1-TNFRSF6B, RTF1, RTL4, RTL8A, RTL8C, RTN2, RTP1, RUBCN, RUBCNL, RUFY2, RUFY3, RUNDC1, RUSC1, RUVBL2, RWDD4, S100A11, S1PR1, S1PR5,
SAA3P, SAA4, SACM1L, SAMD10, SAMD5, SAP130, SAP30L, SAR1B, SARAF, SARNP, SARS1, SARS2, SART1, SASS6, SAT1, SAV1, SAXO2, SBDSP1, SBF1, SBK1, SBNO1, SCAF1, SCAND1, SCAND2P, SCAP,
SCARB1, SCARNA1, SCARNA13, SCARNA15, SCARNA4, SCARNA9L, SCD5, SCFD2, SCG5, SCGB1D2, SCGB2A1, SCGB2A2, SCGB2B2, SCGN, SCLT1, SCN1B, SCN4A, SCNM1, SCNN1B, SCRIB, SCTR, SCUBE2, SCYL2, SDAD1, SDC2,
SDC4, SDCBP2, SDCCAG8, SDHA, SDHAF1, SDHAP1, SDHD, SDK2, SDR16C5, SEBOX, SEC14L5, SEC22A, SEC22C, SEC23IP, SEC24A, SEC31A, SEC63, SECISBP2, SECISBP2L, SEH1L, SEL1L, SELENOK, SELENOS, SELENOT, SEMA3B,
SEMA6C, SENP5, SEPHS2, SEPSECS, SEPTIN7, SERINC1, SERINC4, SERINC5, SERPINA10, SERPINA13P, SERPINA4, SERPINB1, SERPINB9, SERPINE3, SERPING1, SERPINH1, SERPINI1, SERTAD1, SESN1, SESN3, SESTD1, SETD1A, SETD3, SETD6, SEZ6,
SEZ6L2, SF3A1, SF3A2, SF3B2, SF3B3, SF3B5, SFMBT1, SFRP5, SFTPA2, SGCB, SGIP1, SGK3, SGMS1, SGPL1, SGPP1, SGSH, SGTA, SH2B1, SH2D4A, SH2D7, SH3GL3, SH3GLB1, SH3PXD2B, SHARPIN, SHBG,
SHC1, SHC4, SHF, SHISA2, SHISA8, SHQ1, SHROOM1, SHROOM3, SHROOM4, SIGLEC1, SIGLEC16, SIGLEC7, SIK2, SIKE1, SIPA1, SIPA1L3, SIRAL1, SIRPA, SIRT1, SIRT2, SIRT3, SIRT6, SIRT7, SKA3, SKIL,
SLBP, SLC10A3, SLC10A4, SLC10A6, SLC12A2, SLC16A9, SLC17A8, SLC20A2, SLC22A4, SLC25A18, SLC25A24, SLC25A27, SLC25A28, SLC25A32, SLC25A44, SLC25A5, SLC25A5-AS1, SLC25A6, SLC26A11, SLC26A2, SLC26A5, SLC27A2, SLC27A3, SLC27A4, SLC29A2,
SLC2A13, SLC2A3, SLC2A4, SLC2A4RG, SLC30A1, SLC30A4, SLC30A7, SLC30A9, SLC32A1, SLC33A1, SLC35A4, SLC35B3, SLC35D1, SLC35F3, SLC35F5, SLC35H1, SLC36A1, SLC38A3, SLC38A4, SLC38A6, SLC39A9, SLC3A2, SLC45A2, SLC47A2, SLC4A11,
SLC4A5, SLC4A8, SLC50A1, SLC52A2, SLC5A11, SLC5A5, SLC66A3, SLC6A6, SLC7A5P2, SLC7A6, SLC7A9, SLC8B1, SLC9A3, SLC9A3-OT1, SLC9A7P1, SLC9A8, SLC9D1, SLCO5A1, SLEAR, SLF1, SLF2, SLIRP, SLK, SLMAP, SLPI,
SLX4, SMAD4, SMAD5-AS1, SMARCB1, SMARCC2, SMARCD1, SMC1A, SMC2, SMC5, SMCHD1, SMG7, SMG7-AS1, SMG8, SMIM10L2B, SMIM15, SMIM19, SMIM7, SMNDC1, SMOX, SMPD3, SMPD4, SMU1, SMURF2, SNAI1, SNAI2,
SNAPC2, SNAPC5, SNAPIN, SNHG1, SNHG10, SNHG15, SNHG3, SNORA10, SNORA11B, SNORA13, SNORA14A, SNORA15, SNORA16A, SNORA18, SNORA21, SNORA23, SNORA31, SNORA33, SNORA3A, SNORA3B, SNORA4, SNORA40, SNORA41, SNORA44, SNORA48,
SNORA51, SNORA53, SNORA55, SNORA57, SNORA5A, SNORA5B, SNORA5C, SNORA61, SNORA63, SNORA64, SNORA66, SNORA67, SNORA68, SNORA69, SNORA70, SNORA71A, SNORA71B, SNORA72, SNORA74A, SNORA7B, SNORA8, SNORA80A, SNORA81, SNORA9, SNORD10,
SNORD100, SNORD11, SNORD110, SNORD117, SNORD11B, SNORD124, SNORD126, SNORD12B, SNORD12C, SNORD138, SNORD139, SNORD15B, SNORD16, SNORD17, SNORD18A, SNORD18B, SNORD18C, SNORD19B, SNORD1A, SNORD1B, SNORD1C, SNORD21, SNORD22, SNORD25, SNORD26,
SNORD27, SNORD28, SNORD29, SNORD30, SNORD31, SNORD32A, SNORD33, SNORD34, SNORD35A, SNORD35B, SNORD38A, SNORD38B, SNORD42A, SNORD42B, SNORD44, SNORD46, SNORD47, SNORD4A, SNORD4B, SNORD5, SNORD50A, SNORD50B, SNORD51, SNORD52, SNORD54,
SNORD55, SNORD56, SNORD57, SNORD58A, SNORD58B, SNORD58C, SNORD59A, SNORD59B, SNORD60, SNORD61, SNORD62A, SNORD62B, SNORD68, SNORD69, SNORD73A, SNORD76, SNORD77, SNORD78, SNORD79, SNORD80, SNORD81, SNORD82, SNORD83A, SNORD83B, SNORD86,
SNORD87, SNORD88A, SNORD88B, SNORD96A, SNORD97, SNORD98, SNORD99, SNRNP25, SNRNP48, SNRNP70, SNRPA, SNRPA1, SNRPB2, SNRPD2, SNRPE, SNTB2, SNX16, SNX18, SNX27, SNX29, SNX3, SOAT1, SOBP, SOCS1, SOCS4,
SON, SORCS2, SORT1, SOWAHB, SOWAHD, SOX5, SP4, SP9, SPACA6, SPAG9, SPAST, SPATA24, SPATA33, SPATA8, SPEF1, SPG7, SPIRE2, SPN, SPOPL, SPOUT1, SPP1, SPPL2B, SPPL3, SPR, SPRR2A,
SPRR2B, SPRY2, SPTB, SPTBN2, SPTLC1, SPTSSA, SPTY2D1, SRCAP, SRD5A1, SRFBP1, SRP19, SRP54, SRRM4, SRSF10, SRSF11, SRSF6, SS18, SS18L1, SSB, SSH1, SSTR2, ST13, ST3GAL2, ST3GAL3, ST6GALNAC6,
STAG3, STAM2, STAT3, STAT5B, STIM1, STIM2, STIP1, STK17A, STK17B, STK25, STK33, STK39, STMN3, STOML2, STOX1, STPG4, STRA13, STRAP, STRIP2, STRN4, STX11, STX12, STX1A, STX2, STX4,
STX5, STX6, STXBP3, STXBP4, STYXL2, SUCLA2, SUCLG1, SUDS3, SUFU, SUGCT, SULT2B1, SUMO1, SUMO2, SUMO3, SUN1, SUN2, SUOX, SUPT4H1, SUPV3L1, SUSD4, SUSD5, SUZ12, SV2B, SVBP, SVOP,
SWSAP1, SWT1, SYAP1, SYDE2, SYNPO, SYP, SYS1, SYS1-DBNDD2, SYT11, SYT2, SYT3, SYT5, SYTL2, TACR2, TADA1, TAF1, TAF10, TAF12, TAF15, TAF3, TAF6, TAOK3, TARBP2, TARDBP, TAS1R1,
TAS2R60, TATDN1, TATDN3, TAX1BP3, TBC1D1, TBC1D10B, TBC1D10C, TBC1D15, TBC1D2, TBC1D22B, TBC1D25, TBC1D2B, TBC1D3, TBC1D30, TBC1D31, TBC1D3F, TBC1D9B, TBCA, TBCC, TBL2, TBL3, TBP, TBX10, TBX19, TBX3,
TBX5, TBXT, TCAF1, TCEA1, TCEAL3, TCEAL5, TCEAL8, TCEANC, TCF25, TCFL5, TCL1B, TDG, TDP2, TEAD4, TEC, TECPR2, TECR, TEKT4, TEKT4P2, TEKTIP1, TELO2, TENT2, TERF1, TERF2IP, TESK1,
TEX14, TEX26, TEX30, TFAM, TFAP2A, TFB2M, TFCP2, TFE3, TFEB, TFIP11, TFPT, TFR2, TGDS, TGFA, TGFB1, TGIF2-RAB5IF, TGM1, TH, THAP11, THAP5, THAP6, THEM5, THEMIS2, THG1L, THOC2,
THOC6, THRAP3, THUMPD1, THY1, TICRR, TIE1, TIGAR, TIGD2, TIGD3, TIGD4, TIMCC, TIMM10, TIMM10B, TIMM13, TIMM17A, TIMM17B, TIMM29, TIMM50, TIMM8A, TIMM8B, TIMM9, TIPE2, TIPE3, TIPRL, TJP1,
TKFC, TKT, TLK1, TLL2, TLR10, TLR3, TM4SF19, TM4SF19-DYNLT2B, TM4SF4, TM7SF3, TM9SF3, TM9SF4, TMC3, TMC4, TMCC2, TMCO1, TMED1, TMED5, TMEM119, TMEM120B, TMEM127, TMEM145, TMEM14C, TMEM150C, TMEM161A,
TMEM167B, TMEM170B, TMEM174, TMEM179B, TMEM18, TMEM184B, TMEM187, TMEM204, TMEM209, TMEM217, TMEM221, TMEM223, TMEM243, TMEM248, TMEM260, TMEM267, TMEM31, TMEM38A, TMEM50A, TMEM54, TMEM59L, TMEM72, TMEM74B, TMEM86B, TMEM87A,
TMEM92, TMF1, TMPRSS2, TMPRSS6, TMSB10, TMSB4X, TMTC3, TMTC4, TMUB2, TNFAIP8L2-SCNM1, TNFRSF10C, TNFRSF12A, TNFRSF21, TNFRSF9, TNFSF4, TNFSF9, TNK2, TNKS, TNKS2, TNNI2, TNNI3, TNS1, TOB2P1, TOGARAM1, TOMM40,
TOMM6, TOP2A, TOR2A, TOX4, TP53, TP53BP1, TPCN1, TPD52, TPD52L2, TPGS2, TPM1, TPRG1L, TPRKB, TPSD1, TPST1, TPTEP1, TPX2, TRADD, TRAF6, TRAF7, TRAFD1, TRAIP, TRAM1, TRAPPC1, TRAPPC11,
TRAPPC12, TRAPPC13, TRAPPC14, TRAPPC2, TRAPPC2L, TRAPPC8, TREML1, TREX1, TRIM13, TRIM2, TRIM23, TRIM37, TRIM41, TRIM46, TRIM52, TRIM58, TRIM6, TRIM6-TRIM34, TRIM66, TRIM67, TRIO, TRIP11, TRIP13, TRMT10C, TRMT112,
TRMT13, TRMT1L, TRMT5, TRMT61A, TRNP1, TRPA1, TRPC1, TRPC5, TRPC7, TRPM1, TRPM2, TRPT1, TRRAP, TSACC, TSC22D3, TSEN2, TSFM, TSGA10, TSLIG3B, TSNAXIP1, TSPAN1, TSPAN33, TSPAN4, TSPAN5, TSPYL1,
TSPYL2, TSPYL6, TSR2, TSR3, TSSK1B, TTBK2, TTC16, TTC21B, TTC22, TTC28-AS1, TTC29, TTC31, TTC36, TTC39A, TTC4, TTC9B, TTI2, TTLL10, TTLL3, TTLL6, TTPAL, TUBA1B, TUBB2A, TUBB3, TUBGCP2,
TUBGCP6, TUFT1, TUG1, TUT7, TWF1, TWNK, TXLNG, TXNDC12, TXNDC16, TXNL4A, TYW1B, TYW2, TYW5, UBA5, UBA52, UBA6, UBAC2-AS1, UBALD1, UBALD2, UBAP1, UBAP2, UBB, UBE2B, UBE2D3, UBE2H,
UBE2V2, UBE2W, UBE2Z, UBE3B, UBL4A, UBL5, UBL7, UBLCP1, UBOX5, UBQLN1, UBQLN4, UBR1, UBR3, UBR7, UBTD2, UBXN4, UEVLD, UGDH, UGGT1, UGGT2, UGT3A2, UIMC1, ULBP2, ULK3, UMPS,
UNC50, UNC79, UNG, UPF3A, UPK2, UPK3A, UQCC3, UQCR10, UQCR11, UQCRC2, URAD, UROD, UROS, USF1, USO1, USP1, USP15, USP19, USP2, USP22, USP32, USP33, USP34, USP39, USP42,
USP5, USP54, USP8, USP9X, UST, UTP15, UTP18, UTP3, UTP6, VAMP2, VAMP4, VANGL1, VANGL2, VASN, VAX2, VBP1, VCL, VCP, VCPIP1, VCPKMT, VDAC3, VDR, VEGFD, VGLL1, VHL,
VIPAS39, VKORC1, VMA21, VMAC, VPS13B, VPS18, VPS29, VPS35, VPS36, VPS37A, VPS4A, VPS54, VPS8, VPS9D1, VRK3, VSIG8, VSTM2L, VSTM5, VTCN1, VTI1A, VWA1, VWA3B, VWA8, VWDE, WARS1,
WASF1, WASF2, WASHC4, WBP11, WBP2, WDHD1, WDR13, WDR20, WDR25, WDR27, WDR33, WDR36, WDR45B, WDR6, WDR7, WDR73, WDR74, WDR76, WDR77, WDR82, WDR83, WDR83OS, WDR87, WDR89, WDR97,
WEE1, WFDC1, WFDC5, WHAMM, WNT1, WNT7A, WNT7B, WNT9A, WNT9B, WRAP53, WRN, WSB2, XAB2, XAGE3, XAGE5, XKR9, XPNPEP3, XPO6, XRCC3, XRCC5, XRCC6, XRN1, XYLT2, YAE1, YAF2,
YARS2, YBEY, YBX3, YEATS2, YIPF2, YJU2, YLPM1, YME1L1, YRDC, YTHDF3, YY1, ZACN, ZBP1, ZBTB17, ZBTB2, ZBTB3, ZBTB41, ZBTB45, ZBTB47, ZBTB48, ZBTB49, ZBTB7C, ZBTB8A, ZC3H10, ZC3H13,
ZCCHC3, ZCCHC7, ZDHHC17, ZDHHC18, ZDHHC19, ZDHHC20, ZDHHC23, ZDHHC6, ZFAND1, ZFAND2B, ZFAS1, ZFP36, ZFP64, ZFPM2, ZFTA, ZFX, ZFYVE21, ZFYVE27, ZG16, ZGPAT, ZGRF1, ZHX3, ZIC2, ZKSCAN1, ZKSCAN2,
ZKSCAN5, ZMAT2, ZMAT5, ZMIZ2, ZMPSTE24, ZMYM5, ZNF12, ZNF136, ZNF14, ZNF148, ZNF160, ZNF17, ZNF175, ZNF189, ZNF2, ZNF202, ZNF215, ZNF219, ZNF250, ZNF251, ZNF252P, ZNF252P-AS1, ZNF263, ZNF267, ZNF276,
ZNF277, ZNF3, ZNF317, ZNF318, ZNF322, ZNF324, ZNF326, ZNF335, ZNF347, ZNF367, ZNF385A, ZNF385B, ZNF394, ZNF41, ZNF446, ZNF460, ZNF473, ZNF48, ZNF490, ZNF503-AS1, ZNF511, ZNF521, ZNF57, ZNF575, ZNF584,
ZNF592, ZNF595, ZNF644, ZNF652, ZNF670, ZNF670-ZNF695, ZNF674, ZNF691, ZNF7, ZNF703, ZNF706, ZNF718, ZNF746, ZNF749, ZNF765, ZNF767P, ZNF768, ZNF770, ZNF778, ZNF782, ZNF784, ZNF789, ZNF79, ZNF791, ZNF8,
ZNF821, ZNF823, ZNF831, ZNF92, ZNFX1, ZNHIT1, ZNRF3, ZRANB1, ZRANB2, ZSCAN12, ZSCAN22, ZSCAN31, ZSWIM6, ZSWIM8, ZWILCH, ZWINT
